centrosome localization
Drosophila melanogaster, Gene Ontology annotations

Any process in which a centrosome is transported to, and/or maintained in, a specific location within the cell.

Identifier: GO:0051642
Synonyms: centrosome localisation; establishment and maintenance of centrosome localization
Parent terms: is a microtubule organizing center localization
Child terms with annotated genes: maintenance of centrosome location (1)
Aspect: biological process
Evidence codes: IBA biological aspect of ancestor; IEA electronic annotation; IMP mutant phenotype

Genes annotated directly (14):
- asp (abnormal spindle): involved in, IMP PMID:15888542; IMP PMID:26620907
- asun (asunder): involved in, IMP PMID:22764052; IMP PMID:24333177; IBA
- Cdk5 (Cyclin-dependent kinase 5): involved in, IMP PMID:23720047
- crb (crumbs): involved in, IMP PMID:26644515
- DCTN1-p150 (Dynactin 1, p150 subunit): involved in, IMP PMID:23720047
- DCTN2-p50 (Dynactin 2, p50 subunit): involved in, IMP PMID:15888542
- Dhc64C (Dynein heavy chain 64C): involved in, IMP PMID:15569709; IMP PMID:15888542; IEA
- Lis-1 (Lissencephaly-1): involved in, IMP PMID:22764052
- mars (mars): involved in, IMP PMID:19174464; IBA
- nudE (nudE): involved in, IMP PMID:19417004; IBA
- numb (numb): involved in, IMP PMID:23720047
- Rab11 (Rab11): involved in, IMP PMID:23720047
- sw (short wing): involved in, IMP PMID:15888542
- Wee1 (Wee1 kinase): involved in, IMP PMID:16139207
